Organism: Homo sapiens
Source: Harmonizome dataset PFOCR Pathway Figure Associations 2024
Set type: pathway
Association: protein-pathway associations extracted from figures in published literature
Measurement: association by literature curation

Genes (8):
ABI1, ABL1, DHFR, MDM2, PCNA, SIN3A, SUV39H1, TP53

Gene list: PMC3251651__F4
Novel method of transcriptional response analysis to facilitate drug repositioning for cancer therapy (Pathway Figure Optical Character Recognition, )
Study: PMC3251651
Link: https://pfocr.wikipathways.org/figures/PMC3251651__F4.html
